Organism: Homo sapiens
Source: Harmonizome dataset GeneRIF Biological Term Annotations
Set type: biological term
Association: gene-biological term associations from literature-supported statements describing functions of genes
Measurement: association by literature curation

Genes (921):
AAAS, ABCA1, ABCA4, ABCB1, ABCB4, ABCC8, ABCD1, ABCG1, ABL1, ACADVL, ACE, ACP5, ACTC1, ADAM10, ADAM17, ADAM8, ADAMTS13, ADAMTS14, ADH7, ADIPOQ, ADORA2A, ADRA2B, ADRB2, AFF1, AGER,
AGT, AGTR1, AHRR, AICDA, AIFM2, AKR1B1, AKR1D1, AKT1, ALDH2, ALMS1, ALOX12, ALOX15, ALOX5, ALS2, AMACR, AMH, ANGPT1, ANGPT2, ANK1, ANKK1, ANO5, ANXA5, AP4B1, APBB2, APC,
APEX1, APLN, APLNR, APOA1, APOBEC3G, APOC1, APOD, APOE, APOO, APP, APTX, AQP4, AR, ARHGAP36, ARMS2, ARRB2, ARX, ASH2L, ATG16L1, ATG5, ATG7, ATL1, ATM, ATN1, ATP13A2,
ATP6V0A4, ATP6V1B1, ATP7B, ATXN2, AURKA, AURKB, AVP, AXIN1, AXIN2, B2M, BACE1, BAG3, BAX, BCCIP, BCHE, BCL2, BCL2L1, BCL2L11, BDNF, BEST1, BID, BIN1, BIRC5, BLNK, BRCA1,
BRCA2, BRINP3, BRIP1, BSCL2, BTRC, C1QA, C1QC, C4B, C9orf72, CACNA1A, CACNA2D4, CALCA, CALHM1, CAPN10, CAPN3, CASP8, CAST, CBR1, CBS, CC2D1A, CCL25, CCL5, CCN2, CCNB1, CCND1,
CCR3, CCR5, CCR9, CD34, CD40, CD40LG, CD46, CD47, CD55, CD79B, CDC6, CDH1, CDH5, CDK1, CDK5R1, CDK5RAP3, CDKAL1, CDKL5, CDKN1A, CDKN2A, CDX2, CETP, CFH, CFI, CFLAR,
CFTR, CHAT, CHEK1, CHEK2, CHGA, CHGB, CHIT1, CHRNA5, CHRNB4, CIZ1, CKB, CKM, CLCN1, CLCN5, CLDN16, CLN5, CLN8, CLOCK, CLSPN, CLU, CMA1, CNBP, CNR1, CNTF, CNTFR,
COCH, COL15A1, COL18A1, COL25A1, COL2A1, COL3A1, COL4A1, COL4A3, COL4A5, COMMD1, COMT, CPB2, CPT2, CR1, CRB1, CREM, CRH, CRHR1, CRP, CRTC2, CRX, CSNK2A1, CST3, CTBP1, CTLA4,
CTNNB1, CTSB, CUBN, CUL5, CX3CL1, CX3CR1, CXCL1, CXCL16, CXCL3, CXCL8, CXCL9, CXCR3, CXCR4, CYBB, CYP11A1, CYP11B2, CYP17A1, CYP1A1, CYP1A2, CYP1B1, CYP21A2, CYP27A1, CYP27B1, CYP2D6, CYP2J2,
CYP3A4, CYP3A5, CYP4F22, DAB2IP, DAOA, DAOA-AS1, DARS2, DBH, DCHS2, DEFA1, DEFA3, DFNY1, DHFR, DIABLO, DISC1, DKK4, DLGAP3, DLK1, DMPK, DNAJC19, DNAJC2, DNM2, DNMT3B, DOCK8, DOK7,
DPP4, DRD2, DRD3, DRD4, DRD5, DSG1, DTNBP1, DVL1, DYRK1A, DYSF, EDA2R, EDN1, EDNRA, EDNRB, EEF1A1, EFEMP1, EGF, EGFR, EIF2AK3, EIF2B5, ELAVL4, ELN, ELOVL5, ENG, ENO1,
ENPP1, EOMES, EP400, EPHB2, EPHX1, EPM2A, EPO, ERBB2, ERCC1, ERCC2, ERG, ERN1, ESR1, ESR2, ETHE1, ETV6, F13A1, F2, F3, F5, FA2H, FAAH, FABP2, FABP3, FABP4,
FADS1, FADS2, FAS, FASLG, FCGR2A, FCGR2B, FCGR3A, FCGR3B, FCN3, FERMT1, FGB, FGD4, FGF14, FGF2, FH, FHIT, FIZ1, FKBP5, FLCN, FLG, FLT1, FLT3, FMO3, FMR1, FN1,
FN3K, FOXC2, FOXM1, FOXO4, FOXP3, FSHB, FSHR, FTO, FUS, FXN, FYN, GAA, GABRA1, GABRA2, GABRA6, GAD1, GAD2, GAL, GALC, GALR1, GATA4, GBA1, GBE1, GCK, GDF15,
GDNF, GFAP, GGH, GGT1, GH1, GHR, GHRL, GHSR, GJA5, GJB1, GJB2, GLI1, GLUD2, GNE, GOT1, GP1BA, GPT, GPX1, GRIA2, GRIK2, GRIN2A, GRIN2B, GRN, GRXCR2, GSK3B,
GSN, GSTM1, GSTO1, GSTO2, GSTP1, GSTT1, GSTZ1, H2AZ1, HAP1, HBE1, HECTD2, HELB, HEXA, HFE, HIF1A, HLA-A, HLA-B, HLA-C, HLA-DPB1, HLA-DQB1, HLA-DRB1, HLA-DRB4, HLA-G, HMGB1, HMGB3,
HMGCL, HMOX1, HNF1A, HNF1B, HNF4A, HNRNPU, HP, HRAS, HSD17B1, HSPA5, HSPD1, HTATIP2, HTR1A, HTR1B, HTR2A, HTR2C, HTRA4, HTT, ICAM1, IDH1, IDS, IFI30, IFIH1, IFNE, IFNG,
IFNL3, IGF1, IGF1R, IGF2, IGFALS, IGFBP1, IGHMBP2, IL10, IL10RA, IL10RB, IL12B, IL12RB2, IL17A, IL18, IL1A, IL1B, IL1RN, IL21, IL22, IL23A, IL23R, IL27, IL2RA, IL33, IL36RN,
IL37, IL6, IL6R, IL6ST, INHA, INPP5D, INPPL1, INS, INVS, IQCB1, IRF1, IRS1, ITCH, ITGA2, ITGA2B, ITGAL, ITGB3, ITGB4, ITPA, JAK2, JCAD, KCNC3, KCNH2, KCNJ11, KCNJ8,
KCNQ1, KCNQ2, KDM1A, KDR, KIF1B, KIF5A, KIFC1, KISS1, KIT, KL, KLHL9, KLK3, KNG1, KRT16, KRT17, KRT18, KRT6B, LCN2, LDHA, LDLR, LEP, LEPR, LGALS13, LGR4, LHCGR,
LINC-PINT, LINGO1, LIPG, LMAN1, LMNA, LMNB1, LOX, LOXL1, LOXL2, LPL, LRAT, LRP6, LRRK2, LYRM7, MAN1B1, MAOA, MAOB, MAP2K2, MAP2K6, MAP3K5, MAPK1, MAPK14, MAPK3, MAPK8, MAPT,
MASP2, MATR3, MBL2, MC1R, MC3R, MC4R, MCHR1, MDM2, MDM4, MECP2, MEFV, MEGF10, MERTK, MET, MFF, MFN2, MGMT, MICA, MIF, MIR126, MIR134, MIR137, MIR146A, MIR21, MIR210,
MIR24-1, MIR34A, MLH1, MLLT11, MMACHC, MMP1, MMP2, MMP3, MMP8, MMP9, MN1, MOG, MPG, MPLKIP, MPO, MPZ, MRAP, MSH2, MST1R, MSX1, MTHFR, MTOR, MUC1, MYB, MYBPC3,
MYBPH, MYD88, MYH2, MYH9, MYOC, MYOT, MYOZ2, NAGK, NAGS, NAT2, NCF1, NDUFB11, NDUFV2, NEFL, NEK6, NEUROD1, NEWENTRY, NF1, NFAT5, NFKB1, NHERF1, NHLRC1, NINJ2, NLGN2, NOD1,
NOD2, NOS1, NOS3, NOTCH1, NOTCH2, NOTCH4, NPHS1, NPHS2, NPPB, NPSR1, NPY, NPY2R, NQO1, NR0B1, NR1H3, NR3C1, NR4A2, NRG1, NRG3, NRP1, NTN1, NTRK2, NUCB2, NUMA1, OGG1,
OLR1, OPN4, OPRM1, OXTR, P2RX4, P2RX7, PABPN1, PADI4, PALB2, PANK2, PANX1, PANX2, PANX3, PAPPA, PARK3, PARK7, PARL, PARP1, PAX4, PCDH19, PDGFB, PDGFRA, PDGFRB, PDIA3, PEBP1,
PER3, PF4, PFN1, PGF, PGR, PICALM, PIK3CG, PIN1, PINK1, PITX3, PKD2, PKP2, PLA2G4A, PLA2G6, PLAC4, PLAT, PLAU, PLCE1, PML, PNKP, PNPLA3, POLG, POLR3A, POLR3D, POMT1,
PON1, PPARA, PPARG, PPARGC1A, PPM1D, PPP1R13L, PRF1, PRKAG2, PRKCA, PRKCD, PRKCE, PRKD2, PRKN, PRMT3, PRNP, PRODH, PROK1, PROP1, PRPH2, PRRT2, PRSS1, PSEN1, PSEN2, PSENEN, PSMB8,
PSMD14, PSME1, PSORS1C2, PTEN, PTGDS, PTGES, PTGS1, PTGS2, PTPN1, PTPN2, PTPN22, PTPN6, PTPRN, PTTG1, RAC1, RAC2, RAPSN, RARA, RASSF1, RBL1, RBL2, RBPJ, RET, RHBDF2, RLS4,
RNASEL, RNF213, RPA2, RPE65, RPGR, RTN1, RUNX1, RYR1, RYR2, RYR3, S100A12, SACS, SARM1, SASS6, SBF2, SCD, SCG5, SCN1A, SCN2A, SCN3A, SCN4A, SCN5A, SCN8A, SCN9A, SDCCAG8,
SDHB, SELL, SERPINA1, SERPINA3, SERPINB2, SERPINE1, SETX, SFTPA1, SGCE, SGCG, SGO1, SH3KBP1, SH3PXD2A, SHBG, SHC1, SHH, SHOX2, SIGMAR1, SIRT1, SIRT3, SIRT4, SKP1, SLC11A1, SLC12A6, SLC16A2,
SLC1A1, SLC1A3, SLC22A4, SLC22A5, SLC22A6, SLC22A8, SLC25A13, SLC2A1, SLC2A14, SLC2A9, SLC30A1, SLC30A4, SLC30A6, SLC30A8, SLC49A4, SLC52A1, SLC52A2, SLC52A3, SLC6A3, SLC6A4, SLC8A1, SLPI, SMAD4, SMARCA4, SMARCAL1,
SMN2, SNCA, SNRNP200, SNRNP70, SOCS1, SOCS3, SOD1, SOD2, SORCS1, SORL1, SOX10, SPAST, SPATA7, SPG7, SPINK1, SPINK5, SPP1, SPR, SPRTN, SQSTM1, ST8SIA1, STAT1, STAT3, STAT4, STAT6,
STH, STIM1, STING1, STOX1, STX1A, STXBP1, SULF1, TAC3, TARDBP, TBP, TBX19, TCERG1, TCF7L2, TCN2, TERT, TET1, TF, TFAM, TFAP2A, TGFA, TGFB1, TGFBI, TGM2, TH, THAP1,
THBD, THBS1, TIMP3, TKT, TLR2, TLR3, TLR4, TLR9, TMEM70, TMPRSS2, TNC, TNF, TNFAIP3, TNFRSF11A, TNFRSF1A, TNFRSF1B, TNFSF11, TNFSF13, TNK2, TNNI2, TNNI3, TNNT2, TOMM40, TOP1, TOP2A,
TOR1A, TP53, TP53BP1, TPH2, TPP1, TRAPPC11, TREM1, TRIM24, TRIM5, TRIM62, TRMT10A, TRPC6, TRPV4, TRPV6, TSC22D3, TSHR, TTC7A, TTK, TTN, TTR, TWNK, UBQLN1, UCHL1, UGT1A7, UMOD,
UNC13D, UNC93B1, USH1C, VCP, VDR, VEGFA, VHL, VIM, VKORC1, VWF, WEE1, WFS1, WNK1, WNT16, WNT5A, WNT5B, XPC, XRCC1, XRCC6, ZMPSTE24, ZNF366

Set: onset
The age group in which disease manifestations appear. (Human Phenotype Ontology, HP_0003674)
